Organism: Homo sapiens
Source: Harmonizome dataset HuGE Navigator Gene-Phenotype Associations
Set type: phenotype
Association: gene-phenotype associations by automated GWAS curation
Measurement: genetic association by text-mining

Genes (55):
- MTR (5-methyltetrahydrofolate-homocysteine methyltransferase)
- ATXN8OS (ATXN8 opposite strand lncRNA)
- SERPINA3 (serpin family A member 3)
- COMT (catechol-O-methyltransferase)
- ESR1 (estrogen receptor 1)
- ABCB1 (ATP binding cassette subfamily B member 1)
- GSTP1 (glutathione S-transferase pi 1)
- GSTM1 (glutathione S-transferase mu 1)
- CBS (cystathionine beta-synthase)
- ACE (angiotensin I converting enzyme)
- DRD3 (dopamine receptor D3)
- ALAD (aminolevulinate dehydratase)
- PRKG1 (protein kinase cGMP-dependent 1)
- GCLM (glutamate-cysteine ligase modifier subunit)
- APP (amyloid beta precursor protein)
- CST3 (cystatin C)
- XRCC1 (X-ray repair cross complementing 1)
- IL6 (interleukin 6)
- LRRK2 (leucine rich repeat kinase 2)
- MAPT (microtubule associated protein tau)
- PIN1 (peptidylprolyl cis/trans isomerase, NIMA-interacting 1)
- TEF (TEF transcription factor, PAR bZIP family member)
- RTN4 (reticulon 4)
- HFE (homeostatic iron regulator)
- AGTR2 (angiotensin II receptor type 2)
- LRRTM3 (leucine rich repeat transmembrane neuronal 3)
- FTO (FTO alpha-ketoglutarate dependent dioxygenase)
- APOE (apolipoprotein E)
- NOS3 (nitric oxide synthase 3)
- DBH (dopamine beta-hydroxylase)
- FMR1 (fragile X messenger ribonucleoprotein 1)
- PPARG (peroxisome proliferator activated receptor gamma)
- PSEN1 (presenilin 1)
- CYP46A1 (cytochrome P450 family 46 subfamily A member 1)
- HTR2A (5-hydroxytryptamine receptor 2A)
- C9orf72 (C9orf72-SMCR8 complex subunit)
- CRY2 (cryptochrome circadian regulator 2)
- CRY1 (cryptochrome circadian regulator 1)
- BDNF (brain derived neurotrophic factor)
- BCHE (butyrylcholinesterase)
- ITGB3 (integrin subunit beta 3)
- MTRR (5-methyltetrahydrofolate-homocysteine methyltransferase reductase)
- CHRNA7 (cholinergic receptor nicotinic alpha 7 subunit)
- DRD5 (dopamine receptor D5)
- TAAR9 (trace amine associated receptor 9)
- SLC6A3 (solute carrier family 6 member 3)
- ESR2 (estrogen receptor 2)
- SORL1 (sortilin related receptor 1)
- TCF7L2 (transcription factor 7 like 2)
- MTHFR (methylenetetrahydrofolate reductase)
- APOC1 (apolipoprotein C1)
- AGTR1 (angiotensin II receptor type 1)
- HDAC1 (histone deacetylase 1)
- GBA1 (glucosylceramidase beta 1)
- DRD4 (dopamine receptor D4)

Set: Mental Status Schedule
